Leiomyomatosis and renal cell cancer hereditary
Homo sapiens, Enrichr library Rare Diseases GeneRIF ARCHS4 Predictions

Set type: genes associated with a disease
Resource: https://www.ncbi.nlm.nih.gov/gene/about-generif

Genes (200):
ABCC1, ABCD1, ACO1, ACP2, ACP5, ADAM9, AFG3L2, AIFM2, ALAS1, ALDOA, AMPD3, ANO6, ANXA11, ANXA5, ANXA7, ARHGAP31, ASAH1, ASPH, ATP13A3, B4GALT1, B4GALT5, BCAP31, BCL3, C1QA, C1QC,
CAPG, CAST, CCDC47, CCR5, CCRL2, CCT5, CD163, CD40, CD44, CD59, CD63, CD68, CEBPB, CERS2, CHMP4B, CLTC, COLGALT1, CREG1, CRTAP, CTNNA1, CTSA, CTSB, CTSD, CTSL, CTSZ,
CYFIP1, CYP1B1, DAP, DRAM1, EFR3A, EHD4, EIF3B, EIF4G1, EMILIN2, ENG, ETF1, FAM120A, FCGRT, FLII, FLVCR2, FNDC3B, FUCA1, FUCA2, GARS1, GBA1, GBE1, GM2A, GNG12, GNS, GPNMB,
GPR84, GRN, GSR, GSTO1, HADHB, HDLBP, HEXB, HIBADH, HMOX1, HSDL2, HSPA9, HTATIP2, IARS2, ICAM1, IER3, IFI30, IFNGR2, IL13RA1, ILRUN, INSIG1, IPO7, IQGAP1, IRAK2, LACTB, LAMP1,
LAMP2, LAP3, LGMN, LHFPL2, LILRB4, LMNA, LONRF3, LRPPRC, LRRC59, MAFG, MAPKAPK2, ME1, MGAT1, MMP19, MMP9, MSC, MYO1E, MYOF, NAA50, NCEH1, NFKB1, NFKB2, NINJ1, NPC2, NPL,
NR1H3, NR3C1, NUCB1, OGDH, OSBP, OSGIN1, PABPC4, PALM2AKAP2, PDCD6IP, PFKFB3, PGM1, PI4K2A, PI4K2B, PICALM, PKM, PLAUR, PLEKHM2, POPDC3, PPIF, PPTC7, PSAP, PTPN1, PVR, RAB20, RAB7B,
RAD23B, RELB, RHOA, RHOQ, RNASE1, RNF19B, RP11-468E2.1, S100A11, SDC4, SGMS2, SLC15A3, SLC25A5, SLC39A7, SLC43A3, SNX9, SPHK1, SPR, SPSB1, SQOR, SQSTM1, SRXN1, STEAP3, SUPT6H, SURF4, TFRC,
TGOLN2, TICAM1, TJP2, TMBIM1, TMBIM6, TMED5, TNIP1, TNS3, TOM1, TPD52L2, TPRA1, TRAM1, TRIM25, TRIP10, TWF1, TXNRD1, UBE3C, USP12, VAMP3, VDAC1, VSIG4, WI2-1896O14.1, ZC3H12A, ZDHHC5, ZFP91
